Organism: Homo sapiens
Source: TFLink, small- and large-scale evidence (part 1 of 4)

Targets (13343):
CAMSAP1, L1CAM, SF3A3, MZB1, RANBP2, PVALEF, ARRDC3, ITPRIP, MAX, PIK3IP1, CES3, C12orf57, SPATA24, RFX4, PEBP1, CPE, KRTAP2-4, CEBPZ, MC1R, ALG10B, PRKN, TDRD5, TMEM242, CDC25B, OST4,
ITGA3, ARMC12, PLCXD2, SELENOI, SLC7A6OS, NR6A1, TMEM263, HMX2, BBC3, RIC1, DDI2, SLC7A7, SMIM8, DPH1, CXXC5, SELENOO, SLC12A1, DARS2, KCNAB3, RGS20, SLC25A47, CCDC85A, CRNKL1, PPTC7, HOXC10,
ABRAXAS2, OLFM3, JRK, SIVA1, SETX, MYL11, FOLR3, PTPRO, SLC25A44, MED22, ZNF691, DBI, CMPK1, FOXRED1, ZNF581, FCGRT, NOC2L, MYLK3, CDK19, ARMCX1, CHKB, NCOA5, LRCOL1, ZFAND2A, KIAA0040,
HCST, PLEKHM3, LEFTY1, ZNF320, SHC2, CDH5, PNPLA6, TRMT44, AMACR, KIDINS220, TTC16, NFKBIB, PDSS2, ASXL1, CREB3, AHNAK, ATP1B2, TRAPPC13, INMT-MINDY4, ANAPC10, IL9R, LMTK2, RNF41, GNG13, DYRK3,
MSC, BFSP2, ARHGDIA, HAUS8, NKX6-3, PCNT, CDV3, BAIAP2L2, DNAAF6, CENPT, WDR36, PPIA, APCDD1L, LMF2, EXTL2, KIAA1143, MAST4, KLHL32, RFC5, ATP5MC2, FLVCR2, CALML6, PSD4, MBNL2, ZNF461,
VWCE, DNAJA2, TCEA3, FBXL6, ANKRD50, RAB22A, HARS2, PSTPIP2, CARMIL2, FAM170A, HMGB1, NCAPG, DUSP15, PCGF2, KCNK7, MRPL9, CFAP45, CABP7, TRIM37, TSPAN3, EXPH5, SLC6A5, GNGT1, ALG10, MTRES1,
ZNF503, KLK5, C9orf40, PPA2, C5orf58, MSX2, OLFM2, PTGES, B3GLCT, SIPA1L1, GRM1, SMIM22, UBE2I, CHP1, DOLPP1, COX14, IRF8, MB21D2, CTBP2, CITED1, SNED1, ZFPL1, CD14, H2AC20, GPANK1,
CENPBD1P, CCDC88C, TREX1, OLFML2A, PRLHR, TRAF1, CASP6, NFASC, ATMIN, MIPOL1, ZNF527, GARIN5A, IWS1, PHF7, UBE2F-SCLY, PPDPF, RNF157, POLE4, UBXN4, SMARCA2, BTN3A1, DHX32, LRRN4CL, DNAH1, MCF2L2,
KMT2B, DELEC1, BRD1, IFT70A, LARP6, KLHL6, BANP, TDP1, H3-4, PRSS27, DNAJC22, RSAD2, EIF2S3, SLC9A1, SURF6, ELF2, ZNF782, WDR76, ARHGEF4, ACTR10, POLD4, NICN1, CDK3, CYFIP2, SLC24A1,
CKAP2, MRPL44, ACSM2A, TYMS, ATG4A, MRPS7, ACO1, NEURL2, TMEM182, BRPF1, DNM1L, YWHAB, STIMATE-MUSTN1, EIF5B, ATXN1, PARD3B, TFDP1, GALNT3, KRT73, ODAD2, GPX4, EMSY, PDXP, EIF4B, MRAP2,
RNASEK, RPUSD1, SEL1L, PIGA, IFT57, RRM2, MTF2, PPP4R4, CTSE, VCPKMT, LRMDA, UBE2N, KRTAP10-6, ITGB5, MRPL47, DHODH, PANK3, CKS1B, RABGGTA, MICALL1, SERAC1, NDRG3, ATP2A3, SEMA3G, CHIC1,
ABL2, USP51, ORAI2, CLDND2, RARRES1, SPAST, ANXA4, TMEM184A, TMEM151A, FUS, ECSIT, GREB1L, RSKR, CHIC2, KCNK3, TENT5C, SDSL, MRPS15, BBS9, NCBP1, THBS2, RIMBP2, TM2D3, MOSMO, POC1B-GALNT4,
HECTD3, CSNK2B, EZH2, ADTRP, RBM43, LAMA1, ASXL2, CRTC2, SNRPN, DYNC1I2, ANGPT1, ADAMTS16, C6orf58, SPATS2, MFAP4, EPB41L4A, GUCY1A2, SCLT1, RTL8B, KIF18A, BOP1, JDP2, PAG1, RPN2, RPRM,
TPM3, CDKN2C, MTRF1L, DPYSL4, SLC35D4, MTDH, APEH, CHEK2, IER3, CDC42EP4, TBX10, ACADVL, LMNB1, CASKIN1, DPH3, IDUA, SCAMP1, RBMX, ZNF321P, NTN3, SLC17A9, HIC1, CCDC47, GPBP1, UTP18,
CEP68, SMARCA1, YIPF5, ANKRD49, LIPA, GPSM3, TRABD2B, UBP1, RBM47, CDK5RAP2, MFHAS1, DAP, ZNF44, ZNF260, WIZ, DEPP1, CDC25C, ASF1B, PRRT2, CDCA3, CAMKK2, CYC1, FAM89B, SURF4, SGCB,
NIBAN1, SBK1, TYSND1, STX2, NYAP1, GSTM4, BLTP3B, DSTYK, TRAPPC2L, ATP23, PSEN1, IL17RB, PHF3, IER3IP1, SNRPE, PTPN6, SLC35E4, ARAF, OSER1, CERK, PEG10, INPP5D, CYP8B1, IL12A, SMNDC1,
TNNI2, MOGAT2, GDF5, GATAD2B, EREG, EMC8, LONRF3, CHD3, UNC45A, ZNF721, TMEM177, MRPL20, NUDT22, PMEL, KCNJ11, TRIO, ZFP69, WASHC3, PLEKHN1, SIRT2, MRPL49, ADAM11, QSOX2, CXCL1, ZNF551,
ITPR2, ARHGAP4, CPNE1, QRICH1, PARP6, ARFGEF1, ACIN1, GCNT2, AGER, RRP8, MAPT, TMIE, TOPBP1, SPTB, SYAP1, MAPK8IP2, PRRC2B, MYO10, CELSR1, GXYLT2, GALE, DOT1L, ITPKA, FPGS, PDAP1,
CDK11A, ODAPH, DDB1, CLEC16A, CLCC1, RNFT2, TPCN1, SAT1, COPB1, ENTR1, CCL20, ALDH2, BIRC5, TSPYL5, ADGRD1, CINP, ADH5, PRR35, PCNX1, YBX2, ZNF107, ATP5PD, NUSAP1, IPO9, PGPEP1,
BRINP1, CCNYL1, CCM2L, CCDC127, SAR1B, BRMS1, ARL13B, TTC39B, TUT7, FHIP2A, ELOVL6, ECHDC2, HAGHL, VMA12, DHRS3, SHOC2, ZNF268, ZCCHC14, DEFB123, KISS1R, TIMM10B, YARS1, ANKRD62, PCDH19, CLMP,
RAB39B, GCGR, YWHAH, FLVCR1, SULT1C4, TMEM238, GNL1, TOPORS, AVL9, HOXC9, TBR1, KDELR2, ZNF281, F7, SCGN, PEX19, EIF2S1, CCDC97, LRP10, LINC03043, ZNF396, PTPRH, CAPZA2, ATG3, NPIPB2,
UBR4, XPNPEP1, TRAF2, HKDC1, ZNF724, ARMC8, KLF10, SIGLEC5, KLC1, IFNGR1, GTF3C5, SMIM32, PTPN9, ECHDC1, FYRD1, ZFAND3, PDLIM4, DOK4, TSPAN13, PDE6D, NAA15, F2RL3, FOXF1, ABCC5, MRPL35,
CARD8, IER5, ISOC2, EML2, KIAA1755, GABRD, TPRG1L, DNLZ, CMKLR1, BAP18, CENPQ, CFAP52, RBMS1, RCSD1, PGS1, CYP4F12, PRDM6, BRIX1, PRR14, ZNF146, ZNF385A, HS3ST5, SENP7, CTSD, N4BP2,
RIIAD1, SAMD14, ZDHHC5, DNHD1, CACNG6, TRAPPC8, CAP2, PGGHG, SPRYD7, FAM53A, HOMER3, ZNF511, IL1B, CXCL11, IFT22, CLMN, RGS6, NLRP6, CYP4F22, CIT, RPE, RTCB, RARRES2, TARS2, FBXO27,
WDR7, ZNF415, DNAJC11, USP11, C9orf85, RUNDC3A, DDX10, FLYWCH1, ATP5MF-PTCD1, BMS1, DUSP23, ESR2, SMKR1, SPRYD4, KIF11, IER5L, ACSM3, ANXA1, C16orf86, NUFIP1, FAM217B, CLCNKA, TMEM119, HERC3, ZBTB5,
C8G, ZHX3, NOPCHAP1, AMDHD1, ARFGAP1, RANBP3, PPM1L, DMTN, TLDC2, ATRIP, PLPP7, MCCC1, ZNF761, SREBF2, TBC1D25, CNOT9, ADGRD2, RNASE7, CCN1, CCDC74A, DBN1, SEC24B, RAB40B, SPRY2, TSLIG1,
CALM3, SH2B1, ZNF830, CARF, MON1A, FAM120B, UNC79, MINPP1, IFT52, SLC14A1, ATP2C2, CYB5A, ENG, TRAJ12, ECM1, C19orf33, FLT3LG, NSD3, IMP3, PRUNE2, ZFP2, TRIM35, MKKS, CLDN14, CD8A,
CISD2, KLHL29, FARSB, CHP2, PIP5K1A, CTDSPL, PRAF2, RPAP1, ARF4, VPS33B, CABP5, RAB19, ADGRG6, KIF3B, VAMP3, TYW5, TOMM20L, SFTPC, PPP1R3D, RAP2B, B3GAT3, ZCCHC13, HEBP2, BIRC3, CD68,
PDK3, THYN1, HGFAC, PGAP4, CMTR1, PLEK2, NPHP3, GTF2E2, HORMAD2, KCNJ3, CALR, PERCC1, PRICKLE4, EMILIN2, ZNF282, C1orf210, RRN3, RAB5C, TRAPPC4, CPLANE1, PIERCE1, TTC39C, NUDCD1, SHANK1, PTCD3,
GMPPA, KRT77, CDC45, ZXDB, TAX1BP3, USP15, FBXO7, ADAMTS10, FN3K, SPATA1, KCTD18, CPSF1, SULT1A2, CDKN2AIP, TMEM190, FREM2, HOGA1, ANO7, CLYBL, CCNA1, C14orf93, ZAR1L, BORA, PPP6R3, ASB5,
EPC1, NRROS, AMMECR1L, PYGM, PPP1CB, USP8, IFITM3, GLA, PINK1, WDR53, TSPAN16, PCYT1A, SF3B4, KLHDC8A, ELK1, GNG12, ARHGEF10L, LNX1, REXO2, NEK9, WAC, PDE1B, JRKL, CDADC1, MAD1L1,
YPEL4, CBY1, PPP2R3C, RIC8A, MMP2, RDH10, GOLGA7B, TMEM88, ATG10, AMN1, MTRF1, ZFTA, PRKD2, RIOK1, ATG4C, HOXA1, NUS1, TSPAN10, LRRC27, ETFA, TGFBRAP1, DYNLRB1, UBE2T, C1QTNF9, CABP4,
PPP1R15A, PGD, LRIF1, RABGAP1L, SETDB2, BTK, TM2D1, BTAF1, KDM4B, CHAMP1, NPAS2, C6orf52, KATNIP, CCNK, COL4A2, CEP83, LURAP1, LMLN, TMEM272, RARS2, NF1, GLCE, HTD2, LZTS3, FAM174C,
RPL28, DRGX, KIAA0930, BCL2L11, TNPO1, ECEL1, SDC3, FAM20B, USP37, USP53, CD59, MILR1, PLPBP, PEF1, GDAP1, GAPVD1, RAC1, OTUD4, GXYLT1, PSMA4, SPATA31H1, TXNDC12, MYCL, SGMS2, RETSAT,
LZIC, MBTPS2, PKIG, IGDCC4, DCDC2B, PGAM5, NFE2L1, FBXO4, SPOUT1, ABHD17A, ZNF207, PARPBP, RC3H1, RIPOR3, SUCLG2, TAF2, NTHL1, POGLUT1, NDUFAF1, MGST2, AKAP11, SLC25A51, B3GALNT1, NEDD1, TMTC1,
PTPRF, MAGI2, KLHL2, CNP, H2AX, KCNJ2, MATN3, TTBK1, LRCH4, LIN52, GNAQ, TSPAN15, ZSWIM3, POLR3GL, SOCS5, INHBA, LAMB1, SNX4, OAF, DSE, PTMS, HDGFL3, SCAMP5, CCSER1, CPT1C,
NUP62, LONP2, FGA, MDS2, COBL, SPESP1, USP41P, ZNF345, INTU, AUH, ADPRM, TIMM21, MRPS28, ST3GAL3, NECTIN4, GCHFR, PPP2R5D, ASB8, HNRNPA2B1, APAF1, INSR, PIAS3, CKB, CTSB, TRAJ52,
OTUB2, ABTB3, RTL9, PPP2R1A, EPS15L1, MATCAP2, MIS12, RPL36AL, MKRN2, CCDC188, POLR2E, MAFG, GMIP, COPS9, LTN1, IGFN1, PRR5L, IFNA2, MCTS1, KLHL30, BNIP1, MERTK, TENT4A, MED19, GTF3C6,
MAK, ZFPM2, DPY19L3, BRICD5, CAPS, SAG, MRPL17, RPL21, SLC10A7, GAL3ST4, CEP120, SLC30A5, TMEM141, HNRNPC, ETNK2, NOL10, IQCC, BPHL, MOGAT1, SDF4, PFN2, RTN1, INHBC, HMX3, DECR1,
ABHD6, PLXNB3, ARPC5L, MTLN, P4HB, HDDC3, PIGG, RGS11, PPA1, RTEL1, MELK, CCDC116, TAFA5, TRMT10C, YIF1B, TCAP, PSMA1, ATG12, EFS, PXDN, PANX2, DEPDC7, PDS5A, GCN1, MYO1G,
TMEM210, FOXS1, RNF8, SLC38A10, CRYM, COQ2, CIAO1, GEMIN2, ATP6AP1, TENT4B, SUN1, HDAC3, KIF17, SPIRE1, ZNF584, ZNF554, LPXN, NT5C1A, LOC730098, TMEM167B, GLP2R, AADAT, BAMBI, SLC29A3, ARMC1,
DHCR7, ELP2, SLCO4A1, SP6, TBC1D4, AMN, SHISA3, HSD3B7, BRSK2, EID2B, SEPTIN1, LMX1B, LOC645967, AFG1L, STK16, ANK3, NRG4, NXT1, PLIN1, EMG1, AMDHD2, MVB12B, HABP4, TBC1D9B, GRHL2,
RBM12, CD79B, VPS37B, ARHGDIG, MYL10, KL, SDHAF1, KIF3A, VENTX, CLINT1, MMS19, RPUSD3, RXRA, FMNL1, CPLX2, TGFB1I1, EXOC3L4, LAMC2, COX8A, WDHD1, ZDHHC18, SLC1A1, CEP85L, ANP32A, FBXO15,
CC2D2B, SFXN2, PFKFB1, PHETA1, HS3ST4, TMEM127, HSD17B14, LRRK1, HYOU1, PACSIN2, KIAA1586, ZNF879, ZNF644, METRN, MIMS1, FOXN2, CEP128, PHTF1, DUSP11, ZNF484, TPPP3, BUB3, TOMM5, FBXO38, RNASE4,
CDK5R2, PIERCE2, VCPIP1, SPACA4, ICAM5, CCNL2, MSH5, NOC4L, GRIPAP1, IFNAR1, SRM, UBE2K, LUC7L3, ANGPTL4, KRTAP10-2, PRF1, TARS3, VGF, WNT2, UVRAG, LRRC23, ZNF227, TTC3, CACNA1G, DARS1,
SLIRP, CXorf58, RHCE, SCFD2, UBA2, SLC50A1, ZNF700, RBM28, GPLD1, CASC3, ZNF692, VPS13A, GPT2, CKAP2L, TSTD1, PFDN4, BCL2L2, PACSIN3, HMBOX1, NCAPG2, OPRL1, YJU2B, HDAC11, PRELID3A, FKBP9,
DPF1, NIBAN2, MFSD12, ANKRD63, CFAP47, TMEM37, C5orf52, RXRG, CCNJL, YKT6, ERO1A, FBXL17, ARHGAP35, UCK2, TOMM34, EIF4E1B, TCF20, GJB6, ADGRF3, CT62, CRYGN, ANKS1A, UBALD2, NR2E3, OBP2B,
LIPT1, ATP5ME, CHD9, SYNJ1, NFIL3, MFSD1, ZNF813, H1-0, FHDC1, ORAI1, AP2A2, EMP3, HOXD10, OPHN1, CHAF1B, PLEKHG6, PDCD4, BICDL1, GHRH, KLHL41, SLC25A6, CIAO3, LMAN2, HSD17B4, DOCK1,
ZFR, GASK1B, ZNF76, BZW1, RRP7A, XTBD1, BBLN, SLC25A20, KIF20A, TICAM2, IPO5, GPR158, GTF2F2, CNOT12, MESD, UTRN, RYR3, SHISA8, CNPY3, HNRNPD, MYOF, THEM4, ASXL3, REL, MTX2,
INTS1, SMG8, KIFC2, NADK, PPM1A, DNMT1, LHFPL5, SMC1A, HSD17B1, RNF126, GLUL, BCL2L13, CEP95, GEMIN8, PMP22, SDR39U1, CIZ1, DNAH9, NKX2-2, CENPO, WDR25, HORMAD1, ZNF473, PLCB4, CPLX3,
ITGB4, SCAI, ADCY2, YIPF2, NSA2, ZNF202, BIN2, ATP9B, TAF1A, ARSF, TENT2, LRRC73, PYCR3, CYRIB, GABARAPL2, HSP90AA1, TRIM16L, POGZ, GP6, ZNF331, UBAP1, NAGPA, DNAI3, LMCD1, POLR3K,
VMO1, LAMA5, ARHGAP40, CD86, NUDT3, DYNLT3, SNX27, DGUOK, ATP2B1, NKAIN4, UBE2E2, SOX11, CHST15, RNF150, SLC71A1, PTS, MRPL53, RTN4, PKLR, ZNF433, RBM7, MLNR, KIAA1671, B9D1, NFE2L2,
AUP1, CCL15, RFWD3, SCRN3, SPRED3, MDK, XPO1, RPL3, CEP290, PLCB3, MYO3B, FAM218A, SDCBP2, HBEGF, ATAT1, SIX4, SMARCA5, KIF1C, PRICKLE1, HGD, TRPM7, MAPK8IP3, TTC38, TMEM233, ANKRD18A,
TMEM107, GADL1, STK35, PAPOLG, AAK1, ZFP36, LAMP1, DDO, DOCK7, COPS2, ST3GAL4, SLC39A4, MRPS16, OVOL1, SELENOM, ERMP1, PRMT1, PARN, UFSP1, DISP1, MUL1, APOC4, ADAMTS6, PRDM5, AP3S2,
MSL3, RHPN2, NSUN5, DPH6, PRDX4, ZP3, ARFGEF2, SCG2, KLHDC3, LMNTD2, CCL27, RAB1B, H1-5, CRISPLD2, RASAL3, TRGV1, PALM, MRPL33, RTTN, RPS11, PAPPA, PSMD2, NCCRP1, PDE10A, RMDN1,
URM1, HES3, IL17REL, ADAM29, IL12RB1, CORO1B, ZNF787, INO80B, GMFB, YJEFN3, PURG, NUMBL, TINAGL1, MICOS10-NBL1, JOSD1, COX15, MTCH1, ICA1L, ARL2-SNX15, MTFR1, RASGEF1C, MIIP, ANKZF1, ADNP2, PCOLCE,
SCNN1A, HDGF, MSLNL, RPLP1, FAM131A, JMJD7, SUPV3L1, PDCD1, CRKL, REPIN1, RSPO3, PDGFRB, TTF1, PPP1R14B, ZHX1-C8orf76, ZNF823, TGOLN2, UST, TPM2, SAFB2, GOLM2, ACOT7, DKK1, LAMTOR3, UPP2,
COA8, TRIM40, PLCH2, ZNF536, BEND5, KHK, NSD2, TTLL13, DNM3, DHRS4, TMCO4, WDR86, HSP90AB1, JAKMIP3, EIF3J, TAB1, CHST9, ZC3H18, FNTB, WFDC13, CEP15, HMGN3, PIK3R5, MRPL21, PARD3,
RAPGEF6, ZNF670, MAP3K4, BCL9, ROBO3, CYFIP1, IGLC1, RPS13, NCOA3, AGAP2, ATXN2, BARX2, RARA, GSTK1, SIX5, RILPL1, GLMP, GAS2, WDR31, DGCR2, NCALD, ARPIN-AP3S2, TSTD2, SMIM38, PPP1R7,
MARCHF7, RAB35, SLC3A2, EME2, CASP9, NUPR1, BLTP2, PTPRCAP, PRKCD, URI1, INPP4A, ZYG11B, FKBP7, TTF2, SURF1, GLTP, NNMT, CENPA, VIRMA, DGKQ, TATDN1, ZNF709, SEMA5A, EXOC5, ADRA2B,
GPALPP1, TTLL8, RPL17-C18orf32, DDX11, NFIB, MED20, VPS16, DBH, FADS2, MRPS2, NKAPD1, CYP4F2, SELENOF, CYP2E1, SLC35F5, SF3B2, KIF5C, CCNE2, HTRA2, C7, ZBTB25, LMBR1L, HEY2, INPP1, WIPI1,
DUS3L, ANXA2R, VKORC1L1, EVA1C, TEX14, MEN1, PLCG1, SRSF9, AACS, TMC2, RPS10, ZYG11A, PPP6C, SFT2D3, PKD2, ITSN1, DONSON, INPP5J, SAXO1, LAMTOR5, MYEF2, RPL26L1, UMAD1, MYPOP, AP3M1,
TRIM69, TBC1D10A, GAS2L3, KPNA1, SS18, TMEM64, TRAPPC6B, STPG3, MCM6, HENMT1, PSMB7, KMT5C, HYCC2, GFRA3, ZXDC, RPL9, NKX6-1, TDRD15, KCTD9, COX5A, NAA25, CALB2, CYP4F8, FRS2, MRPL2,
SLF1, PLAAT3, KLC4, ZNF793, ICMT, TMOD1, TUBA1C, PTMA, ZNF625, PPFIA3, PDCD11, MLF1, CYP11B1, TPI1, PDPN, PRAM1, ANO4, ARMC9, COL16A1, SRR, GJA4, STMND1, GCAT, SMIM35, TCL1A,
POLR3B, TSPAN31, WNT3A, ADH4, URGCP-MRPS24, ADAT3, SMYD2, FBXO21, PI4KA, ABCF3, TCF12, ZFP36L2, PROC, SLC26A4, RAD54B, CWC22, ELAVL3, ACAT2, WDR87, TASL, P2RY6, PDP1, NOXO1, IRGQ, ODF2,
TBC1D20, CCDC7, RAPSN, SWI5, CFAP46, APBB3, RPL5, C21orf58, ANKRD9, ATP7B, THBS1, LSG1, TIPIN, NELFA, PPM1J, TSC2, ABCA10, RCAN1, PRR34, RPL18A, DMXL2, NDUFB6, TMEM156, LRRC42, MMP19,
CCDC90B, ORM1, VWA1, MUC5B, PHF21B, LRRN4, TEAD4, MEIS2, ZNF670-ZNF695, ZNF669, SPEN, SH2D4A, GPR160, HSPG2, C4orf46, OAZ1, KDM1B, ARFIP2, PAPOLA, MPDZ, NME4, AGK, FZD4, OXNAD1, TMEM265,
PDCL, MAP4K1, FASTKD3, EME1, BANK1, USP31, TRADD, ESYT2, PSMC1, PLIN2, TBL2, PLCH1, HNRNPR, CDC50A, FAXDC2, NIPSNAP2, LPAR3, DDX21, ANTXR1, ZNF627, MIF, PXK, GDF7, CDR2, LIMD2,
CIMAP1B, PTP4A2, RAC2, DENR, ATL2, SHANK2, KCTD12, RSPO1, TUBB1, TRPC3, RNF24, NMRAL1, FRMD8, TNFRSF25, TRPV2, ARHGAP39, CAMK2A, TULP2, FREY1, CFAP161, SLC41A2, SOD2, PEBP4, NUAK1, CCDC187,
SRSF4, CORO2B, ANXA11, LETM1, CBX2, CAMK2G, RTL10, TEKT4, SH3TC1, COA6, POLI, UBASH3B, TRMT2A, COQ3, GTF2H3, ABCA1, COXFA4L2, TIMP2, FAM90A1, TTC9, ALPI, SIRT1, SPTY2D1, FAT2, SHISA9,
TIMP1, LRRC8E, GLDN, WDR59, EIF3I, SYS1-DBNDD2, ALMS1, ACRBP, TLE5, RMDN3, RPS10-NUDT3, CALHM1, PSME2, ZNF169, CDC7, SPDYC, PYGO2, TMEM89, METTL6, INTS4, OPA3, ZDHHC8, CLCN5, ATP2A2, FRRS1,
EPOR, LMTK1, TRMT6, RRP1, EDC3, USP46, ARL4A, FOXN3, CCDC60, CAB39, AIPL1, PPCDC, CYB5R5, ASB6, CHD7, PIP5K1C, SEM1, PRKAB2, PPFIA4, KANSL3, TOX, NKX3-2, HSPB7, LRRC56, DPCD,
RNF185, TESC, YLPM1, ITGB2, RAPH1, LRRC59, GSC, RHEB, HROB, NUDT4B, ZFYVE1, HAPLN1, NDUFB5, APOBEC1, FKBP15, ATPSCKMT, CLIC6, TEX52, PPP1R16A, SGSH, TMPO, GRWD1, SUPT20H, TNNC2, CUL3,
MPZL1, TTC12, CCNP, FOSL2, MAP3K5, CTNNBIP1, RIDA, FBXO10, OVOL2, NLRP14, TBC1D22B, CASKIN2, RBM19, DNAJC21, EEA1, OLIG3, TMOD2, PPM1B, FLACC1, ZNF438, PRLH, HACD2, IFI30, APOA2, SCO1,
TTC9C, LTBP4, DAD1, RBM10, GALR2, DECR2, SEMA6A, KCTD19, ALG12, NCKAP5L, DEFB124, DOK1, SLC7A6, CRIP3, WDR35, ADGRB3, ANKRD24, EXD2, USP54, ABL1, NMT1, ZBED8L, TMEM59L, ARNT, WT1,
MTMR11, ALG11, MXD3, ROR1, MAB21L4, HIVEP3, SLC2A9, F2RL1, TMEM80, PMPCA, C4BPB, ABLIM2, EFNA2, SNAP25, HMGCS1, PHACTR4, PLIN4, SEC14L1, ZNF493, MYO6, ACSS1, MYBBP1A, PHOSPHO2, TAF5L, LRCH1,
EPHX1, ERI3, C16orf46, SULT1A1, BCKDHA, DLGAP5, ABCA6, SLC26A1, ISYNA1, SLIT3, NTRK2, NDUFB8, SPO11, ERBB3, GRK5, COL19A1, TCAF1, RNF215, FIBP, GRAMD4, SPECC1, CHCHD10, APOBEC3F, SPNS3, ANO5,
HSPB8, RAB9A, TMEM267, CCDC25, ZBTB11, HK1, SLC39A1, ZFAND4, ZNF774, CMC4, TIMM44, SNX3, RPS6KA4, SNAPIN, C2CD3, PIGY, SLC47A1, ZNF385B, PFDN1, SNRPD3, MTNAP1, ACBD5, SPIN2A, TAFA2, RSPH6A,
TSR2, EP400P1, NR2C2AP, TMEM187, RPL41, ITGA4, ZNF790, TRMT1, PCSK1N, RPP38, NEBL, JAK1, WDR41, CAPN15, VCAN, C17orf75, BCAT2, LOC112694756, ZFP64, TFAP4, RAB1A, HAP1, IL18RAP, OSCAR, CWC27,
ZNF799, UCKL1, BORCS7-ASMT, COG5, FAM193B, ANKMY2, ELAPOR1, VIPAS39, DPH5, CPN2, DHX9, SRPK3, CRACDL, DNAJC2, KIF18B, MRS2, AKR1B15, TEAD2, DHDDS, COPA, PHB2, ANP32B, TFDP2, COQ10B, CCL24,
ASCC1, PPP2CA, TMED2, PKMYT1, AFG2A, SH2D6, GPATCH11, SEPTIN6, TRAF3IP3, STK26, TIGD5, SORCS3, PRKCE, LRRC61, MAP4K3, INSM2, RASGRP2, EMC2, EIF3B, ERFE, ZNF781, FANCB, PRDM11, STXBP2, ERC1,
FOXP1, FANCI, TSSK2, TIAM2, G3BP1, ANGPTL8, PRKDC, UBE3C, PPIL6, NBPF12, DDX25, RTN4R, BACE2, BRINP2, RCBTB2, LMBRD2, TNFRSF6B, ZNF10, AGPAT3, IGLV2-33, AR, POMGNT2, PRRC2A, STARD4, CDC42,
CST8, AXIN2, TPPP, SCAP, CRY1, LCA5L, SLC26A2, LUC7L, GSTA1, DNAJB6, TMX2, PPP1R18, SLC6A6, KIF2C, RPL35A, CCL2, CFAP92, MFGE8, PCNX3, TRIAP1, TRPC4AP, UAP1L1, RAB26, PGBD3, TSLIG2,
SNX9, EXT2, CORO6, HGSNAT, SCARB2, OPA1, PTCH1, ASCC3, IKBIP, GABRG3, PPP1CA, ACSL3, SLC39A6, MIEF2, ARL14EPL, ATG9B, CSK, AP3B2, SPOCD1, OR8B8, MED9, SLC4A2, ARRB2, IFT27, TMEM91,
ACTMAP, CA4, SCN1B, ADGRB1, ZNF839, UQCC5, STRAP, DNTTIP1, TRIM71, C3orf86P, POU6F1, NIM1K, FOXO1, PALB2, ENTPD6, KIFC3, TP53I11, DLL3, DHX35, MCOLN3, EFCAB6, NAPB, PCDH8, IP6K2, STARD10,
TSC22D2, MXD4, ACP7, TSLIG3A, RPS6KB1, PBX3, SNRPA1, UROC1, MINDY3, CCT3, CSF1, MAPK8IP1, MYB, KHDC1, PDXK, DMKN, ELN, WDR90, KNOP1, PAH, GRAP2, NADK2, TUBG2, XKR8, ABLIM1,
OSBPL7, NFIA, PRELID2, PRSS23, TSLP, LEF1, ARHGAP5, MROH7, LRFN2, RIGI, SLC25A4, PKN3, CCDC134, TDRD3, TEX261, ZNF529, ZNF711, CHID1, PITRM1, REST, ZNF835, EDN2, KIF14, SOWAHD, ARPC4,
SSR1, TRAF6, NFIC, TTLL7, H2BC4, VRTN, TMEM232, TMEM86B, THTPA, CAMKK1, PACRGL, EFCAB13, BCL3, ZNF362, CABYR, RGMA, GDF11, CHSY1, HRC, CCNG1, RHOT1, RAP1GDS1, JPT2, MB, NEURL3,
TRAPPC5, ENTPD2, MINDY1, NME6, MTA1, FYN, JAGN1, HELQ, COQ8B, UBE2W, RYK, OPN1LW, NAA38, SLC22A9, APLNR, DSTN, A2ML1, TTLL3, HLA-DRB1, EIF3A, CORO7, NPM3, PLPP4, PRMT2, ZNF69,
ATP5F1B, FOXO3, PYCARD, AGBL3, GJC3, PNMT, NPPB, ALDH1B1, S100A9, KAT14, PCYOX1, CPSF7, CTXN2, CMPK2, BRCA2, HCK, PPP2R5A, HMGB3, C4orf36, MTERF4, H2AC11, RPLP2, SLC9B1, SKP1, RAG1,
TRIM63, CAMP, CPED1, SLC46A1, TEX9, CDK2AP2, ZNF316, CCDC28B, BACE1, A4GALT, IMPDH1, PRAME, SPTBN4, TCN2, GMPS, ZNF74, MCRIP1, IMP4, USH1G, BID, MPZL3, FAM117A, UBE3D, RASGRP1, F10,
EPHB4, AP1G1, CKLF-CMTM1, CRACR2A, PPP3R2, LRP4, CLDN2, KCNA1, TLK1, SCUBE2, FRYL, FANCM, RRP36, JMJD1C, TNXB, TAF1D, SNX13, EEF1E1-BLOC1S5, CDK2, KLHL23, RSL1D1, H2BC15, IFITM10, GIT1, ATP6AP1L,
ANXA7, PKP4, LIMA1, ZNF891, ORC2, SLC16A8, P3H1, SMC3, DCST2, EIF5A, SLC5A11, PCP4, VIM, PPP1R3C, COX6B2, LOC101059915, CCDC136, RGN, SYT10, LENG8, TMEM39A, MYZAP, DNAJB4, XPNPEP3, APOBR,
FBXO5, CPPED1, SLC25A32, FZD8, ISG20L2, CNOT1, CTPS2, SPAG9, SLC30A7, SNAPC4, KCNK13, SCX, HAUS1, SPC24, METTL18, GTF2F1, ASB7, FIBCD1, TMEM165, RPS25, NHLRC4, ZCWPW1, CD164, IFT172, ALKBH3,
CFAP43, NMI, PLAT, IPO11, NPHP1, MPV17L2, HUNK, CACTIN, ADAM23, TMEM150B, LPP, NCBP3, SLC26A6, DHX57, TTC24, PDE11A, MRI1, LGALS1, TLN2, BAALC, ALOX5AP, CHPF, ACACB, LYAR, APOC1,
NT5M, SLAMF7, MYCN, NPPA, IL17RD, SPIRE2, RELA, HOMER2, SRSF7, ART1, MLLT1, F3, TMED4, ELF5, ZNF414, HBP1, NME2, GSTO1, KLF1, STRADB, ZFAND1, SH3GL3, C11orf65, IQUB, MXI1,
CASR, DNAJB11, IZUMO2, PTPA, BAZ2A, ZCCHC17, RAC3, ZNF664, MNAT1, PPWD1, PQBP1, LRRC41, MVK, MAP3K12, GSX1, BCKDHB, ITGA2B, AGTPBP1, PLS1, RPL10, MEGF8, MAPK11, SFR1, XIAP, HOMER1,
NOD1, CELA1, BBS10, MYO9B, CHRNB1, PPIL4, C15orf40, ESRP1, SLX4IP, AMBRA1, NETO1, PITPNC1, DFFA, FADD, FBXO24, ZNF766, GLG1, OR2T10, RABGAP1, GTSE1, MIS18BP1, SUPT3H, LYSMD2, CASTOR3P, FBH1,
KBTBD6, GSDMA, B4GALT3, DNAI1, STX8, SEC61B, OBP2A, KIF21B, ETV7, TUSC3, ARTN, ZNF641, HYAL2, GSTM1, RPL32, D2HGDH, MAPK1, RETREG3, SCARF1, DSCAM, AASDH, GFER, P2RY8, ZNF417, FAM221A,
PPP2R1B, MST1R, SHH, MYC, FYTTD1, SLCO2B1, TMEM150C, TPM4, FAM151A, AJM1, MAP1S, OCIAD2, CFAP61, WASHC2A, TRIB1, ZNF573, AFTPH, KDM4C, SACS, H2BC21, UPF3B, MICAL2, HNF4G, FAM20C, MARCHF9,
RXFP4, ZNF699, SLC41A1, ATOH8, OLFML3, COL12A1, MAEA, ZNF765, HERPUD1, ANKRD40CL, SAXO4, MIXL1, SCGB2A1, RAP1GAP2, INTS6L, PREPL, NDRG4, REEP2, ZNF541, BAX, EMC1, NAA50, UNC93A, TMEM253, AHSA2P,
NHERF2, DRC10, CWC15, ZNF569, OXSM, CCAR2, ASGR1, UBALD1, NR1H3, HERC5, MTTP, PYROXD1, TNFAIP2, PRR30, GPN3, CCDC24, KIF27, COX19, STK10, ILRUN, CNR1, TSPEAR, LRRC8B, FMC1, SLC25A37,
NUCKS1, CEP76, KRABD5, CHMP5, RIN3, NFX1, SERPINC1, PPP4R2, CCDC6, B2M, RNF6, TTLL6, RAD51AP1, ALCAM, MRPL43, KIF23, SPR, CPQ, NPEPL1, LOC114841037, ERBB4, APOBEC3G, TMOD3, TRIM7, LARP1,
VCL, SEPHS1, SNRPG, PDK1, TSC22D4, STUM, FSCN1, CLNS1A, NR4A2, TOX4, HOXA10, PRMT9, FANCE, EPRS1, SFT2D2, FAR2, ABTB1, ACOT11, WNK1, GOT1, MSH3, DNPH1, TMEM217, CD3D, CIC,
AMBP, COMMD9, KCNK10, CTSA, MTMR14, ITGAV, MEF2D, KDM2B, USP28, VAPB, DYNC2I2, COCH, PCGF1, GLI1, DCAF6, UGT2B10, FUNDC2, KCNMA1, NEMF, FRMD5, NIP7, RIPPLY3, NEURL1B, NCAPH, POMT2,
NUMA1, SERTAD1, KRT36, HRK, HELZ2, LANCL2, IRS4, ANAPC15, CAPRIN2, RADIL, MAP7D1, TMEM117, BCKDK, PDGFB, ADGRG3, GDE1, UFD1, UCHL5, SUGP2, CRIP1, SLURP1, ALX4, SMPD3, NPAS3, TMEM102,
DDX50, ADAM9, CRCP, TTR, ADAM15, TRIM44, CRMP1, SLC47A2, SIRPA, CLBA1, ASAP1, IQGAP3, SEC14L6, COPZ1, CST5, EVI5, MEX3B, CYP3A5, HTR1E, CACNA1D, H2BC3, TM6SF1, PUS10, PSMB10, SSBP3,
UAP1, PSMB2, SLC31A2, PRKCA, SYNGR2, RNF7, LXN, SCHIP1, IMPA1, NSG2, TSPYL4, DNAJC19, PAOX, HECA, SMAP1, PIP4K2A, SCLY, CBX6, ACVR1B, CFL2, LHX6, FAM216A, LOC440313, DRAP1, PHF2,
NT5DC1, MRPL38, GRM2, GPC6, ZFYVE19, FBXW7, ANKRD33, SNRPF, LMTK3, CIART, PNPLA7, C20orf144, HMSD, TTC27, ZSWIM4, ASGR2, ZMYM6, CHST2, MBD5, SHBG, POLR2M, PAQR6, DVL2, RER1, MSL1,
KLF15, AXL, SPEG, ERBIN, MAP3K14, BTBD6, TNS3, FSAF1, HIPK1, LAMTOR4, YAE1, PIGV, TCEANC, GAPDH, MIEN1, ZCCHC9, BAG4, ZNF888, FLT1, GNB1, AP5M1, UQCR11, TOM1L2, GRAMD2A, MAPDA,
FXYD7, OTUD3, MAGOHB, C1QC, SERINC3, C1orf116, LHX2, SYNGAP1, HOXB7, SP100, NINJ1, ZNF354C, ZNF256, ADAMTS7, CCN3, PIM3, ZNF436, EPAS1, CNKSR1, RBM27, PDIA3, UBE2Q1, NDUFAF6, CERS3, SPEM3,
GOPC, PIDD1, CHD6, SUMO2, TSLIG3B, MOB3B, KCNG1, DNAJC24, SESN1, MTOR, ENDOV, ATP8A2, ANKRD18B, CFB, CCDC12, SUPT6H, CXCL3, C11orf96, CNIH3, FCRL4, ANKRD13C, MX1, PEAK3, NCBP2AS2, SH3D19,
RPL29, PTBP3, SFMBT1, THSD8, E2F8, HELB, TRIM33, CCDC80, AKR7A2, TCF7L1, CACNG1, VPS8, FLII, NACC1, NET1, ACAD11, SNRNP200, STMN1, GATC, ZSCAN30, CFAP91, ENSA, SYT12, ENPP7, GPAT4,
PLEKHB1, WDR20, PHRF1, OLIG2, SRMS, AHSG, MYO5C, PDLIM2, ATP6V1C1, SGIP1, NALF2, DCLK3, TAPBPL, NAV2, CDH26, PADI6, RAB3D, PTGES3L, MVB12A, PCDH1, LRP8, CNN1, MRPL50, MX2, HNRNPL,
EDN3, GOLGA6L7, SV2A, NUF2, SLC25A35, LHCGR, GOLGA2, UBTD1, HMCN2, FRG1, MKLN1, GPER1, CAAP1, PARP10, ORC6, RGS3, ZNF763, VPS35, EXT1, CILP2, TXNRD2, TBC1D16, TRIM3, GNPDA2, NCKIPSD,
SLC51A, S100A3, RBBP6, NUP133, PEX13, PBLD, SPMAP2, TMPRSS2, DDX42, SMARCD3, MINDY2, MCAM, SLC25A28, SLC27A2, PTPN3, AMPD3, TMEM256-PLSCR3, EXD3, PUS3, RIBC1, ZNF431, TMEM115, FBXO46, SLC23A1, CRELD2,
MAP3K15, DLL1, THAP8, WARS2, TRPC5, EPO, SEC16A, DLGAP4, PXT1, CHCHD6, KCNJ4, PLXND1, HCLS1, TRIR, SELENOP, ZNF182, HMCES, HR, CES4A, CYP2D6, BAIAP2, NPM1, MPC2, RBM6, RHNO1,
ANO6, NPM2, CKAP5, IGLL5, PTPDC1, UBE2C, SIRPB2, FBXO43, VAV2, EMC3, MORN4, WDR83, ANKRD13B, CXADR, ESCO1, CYP1A1, NKX1-1, STMN3, ARPC3, TAS1R3, MAB21L1, GALNT6, HP, ADIG, AK6,
GPR108, PDSS1, THUMPD2, C1QL4, ADRA1D, PIP4K2B, EDN1, ZNF93, NR2C1, CCSER2, CLPTM1L, EPN3, CEND1, STARD5, IGHMBP2, ADGRA2, ATP6V1E1, EIF3K, PTTG1, NOXA1, ARPC4-TTLL3, HIBCH, RBBP8NL, ACSL4, RWDD2B,
CIBAR2, MS4A15, ZBTB43, KANSL2, ESCO2, DPY19L4, CCDC69, RAB3IP, DYNC1I1, TBCCD1, TUBA4A, PAFAH1B3, MYDGF, GPR176, DIRAS1, AP4B1, CARS1, SIX6, RHOB, SETBP1, RTKN, OGFOD2, ABR, DIRAS2, IDH3B,
GPR78, GTSF1, PERP, ADHFE1, ARMC2, COL25A1, GCKR, GAPDHS, SPINK9, GPR3, DGKG, CACNG2, HPCAL1, DUSP13B, SLC7A4, POGLUT2, ABCB8, EDDM3B, TYW2, MFN1, ANGPT4, SGPP2, MAPK3, ASL, LRRC45,
TAF13, LRRC46, GGCT, ZNF91, NRN1L, EEF1AKMT4-ECE2, ATP6V1G1, EPX, DAB2IP, INTS9, EPM2AIP1, NOSIP, DDX49, EIF2A, ZKSCAN2, RPP14, HERC6, P4HTM, PGAM1, PPRC1, GAB1, ABCC12, MRPL28, SMCO4, CNRIP1,
MKNK1, ZCCHC7, NCR3, EML3, ADAM30, KCNH1, SMIM9, SLC22A11, PALD1, VPS26B, RBM18, AMMECR1, MAN2B2, IL1RN, CCDC50, ZFP62, REDIC1, CLPSL2, TMSB15A, S100Z, C2orf15, COX7A2, DCTN2, PLXDC2, CRBN,
CERT1, SUMO3, PIGN, SUN3, SMIM26, C20orf204, AOX1, MGAT2, ZSCAN2, RPL23, AMFR, IL32, ANKRD17, METTL13, CRYBA2, C15orf61, TSPAN18, GFPT2, PLIN5, SLMAP, SEC61G, USP24, MARCHF6, GSTP1, C6orf62,
CARS2, DUSP7, DHX36, RNF208, RNF207, SH2D3A, AIFM2, PAXIP1, TJP3, LRRC49, CDC37, STAT1, TGIF1, BAK1, TRAK2, ERG28, C6orf89, SFRP5, DLEU7, CAPN1, VPS28, C6orf163, PROS1, GNB2, FGFR4,
TMEM100, TLR2, PRAG1, OVCH1, CDC37L1, ZDHHC1, BTN2A2, FXYD3, FPR1, PSMC6, ETV3, ZNF594, LOXL1, CCDC93, RAB3GAP2, PPP1CC, RNF225, ZC3H7B, GK5, THOP1, MBD3L1, HLA-DMA, TMEM38A, CMC2, GPAT3,
CHRNA2, RPL37, RIMS2, XRCC4, HDAC1, PABPN1, CA12, ATG5, COG8, ANKRD13D, VAT1, TRIP12, UQCC1, PNMA2, TMEM214, FECH, DNAAF10, SRXN1, FAM107B, ALX1, CNPY2, MID2, ALKBH2, RUBCN, FFAR4,
UQCC2, API5, LHX4, TNFRSF18, ADAMTS2, NRP1, TOR1AIP2, ETNK1, HTRA4, GPC4, BRD4, PUM3, ACP4, TMEM59, EFHC2, PPP1R15B, ZFAT, CCT4, TSHZ1, FARP1, TCP11L1, NDUFV2, DOK7, COMMD3-BMI1, CRACR2B,
RBM15, CFAP410, TEN1, LIN28B, CXCR6, SULF1, IGF1R, PRMT3, DMGDH, CNTRL, GSS, VWA2, ALDH9A1, TKT, PTPN7, ZNF266, NMD3, ZSCAN29, ADSS1, CPNE7, WNT3, CCDC142, THBS4, MVD, POT1,
PLA2G2F, KDM3A, POC5, GLIPR1L2, EGR4, INS, TASP1, LRRC58, CDHR3, PRDX3, PIK3R1, WNK2, ZC3HAV1, FAM149B1, PTPN18, HIF1A, IFNL1, TRIP10, HEXIM1, PPP1R16B, UBE2D1, CARM1, ALDH1A1, CDH24, ANAPC4,
ALOX12B, PCID2, SPON1, SHLD3, ACP6, MLC1, TMED9, PLPPR3, ELP6, CCDC85C, POP1, RHOBTB1, TBX4, PTGER2, HMGN2, NPTXR, IRF2BP1, ANKRD28, PCDH7, RNF222, ASB15, ZNF296, DDHD1, OR6N1, PARP4,
DMRTC2, PLS3, NDUFB9, KIF6, GUCA2A, LRRC28, LRP1, APOD, TLE2, NASP, CLK1, ZNF561, EFNA4, SPAG1, RRAS, PSAPL1, CSGALNACT1, TNKS, YTHDF2, ZSCAN20, BUD23, PYROXD2, RWDD4, KCNG3, HEXD,
SYN1, HSPA5, SRGAP3, ATL1, TM7SF3, KCNJ14, AP1G2, CELF3, NGRN, CCR10, CCDC106, FXYD5, THEMIS2, MAD2L1, RNASEK-C17orf49, SDAD1, KCTD11, CC2D1A, RCAN3, NDUFB7, VWA5B2, MRPL15, SMIM3, MGP, THUMPD3,
ST8SIA4, CDC14B, RAD23B, PAN2, SEPTIN5, MAL2, ESD, MTHFR, MYEOV, PDE7B, HHAT, DPP8, GFM2, GABBR2, KANK1, RBM4B, NEK11, SZRD1, RBM23, PTPN2, ZMAT1, MALT1, ZNF558, NCOA2, SPECC1L

Transcription factor: NR2F1 (nuclear receptor subfamily 2 group F member 1)
